Organism: Homo sapiens
Source: Harmonizome dataset GeneRIF Biological Term Annotations
Set type: biological term
Association: gene-biological term associations from literature-supported statements describing functions of genes
Measurement: association by literature curation

Genes (44):
DEFB4A, IL18, IFNG, GLB1, IL17A, CASP12, CLEC7A, CHIT1, SEPTIN7, ATG16L1, DEFB103B, F2R, CDH2, NPY, IL1B, NLRP3, CLEC4E, IRGM, CXCL8, SLPI, CXCL10, MSMB, TNF, IDO1, LAMB3,
CX3CL1, CD209, RAF1, C4B, SFTPD, IL6, RAB27A, NOD2, IL10, CFH, HTN3, STATH, IL22, ITGB2, TLR4, F2RL1, CD40, ITGAX, TLR2

Gene list: candida
